Mesenchymal Stem Cell Thymus CL:0000134
Mus musculus, Enrichr library Tabula Muris

Set type: marker genes of a cell type
Resource: https://tabula-muris.ds.czbiohub.org/

Genes (73):
Arhgef15 Atoh8 Bank1 Bcl11a Blk Blnk C1qtnf9 Cd19 Cd22 Cdh5 Ciita Csf2rb Cybb Dennd5b Dok3 Ebf1 Ell2 Fam43a Fcrl5 Fcrla Fgd5 Gpr4 Hes1 Cpd Hspa1b
Ifi30 Il4i1 Il9r Irf8 Itpripl2 Kcna5 Kctd12 Kctd14 Kynu Lima1 Lpo Lrrk2 Lyn Mef2c Mreg Ms4a1 Myo1b Myo1e Napsa Pawr Pax5 Pcdh1 Pcdhb9 Pdgfa Plcg2
Plek Prr5 Rab13 Rasgef1b Rasgrp3 Rnase6 Rras Rusc2 Sdc3 Sema3a Serpinh1 Slc30a1 Slc46a2 Sox7 Spib Syn2 Tcf15 Tjp1 Tnfsf12 Trim6 Ubd Unc93b1 Wdfy4
